Organism: Homo sapiens
Source: Rat Genome Database disease ontology annotations
Evidence codes: EXP inferred from experiment; IAGP association of genotype and phenotype

Genes annotated directly (2):
- AAGAB (alpha and gamma adaptin binding protein): IAGP from ClinVar
- IL6 (interleukin 6): EXP from CTD PMID:16372246

Further genes annotated to more specific terms (9):
SLC26A4 TG OTOF FOXI1 DIAPH1 KCNJ10 CLDN9 PTEN DICER1

Disease: nodular goiter
An enlarged THYROID GLAND containing multiple nodules (THYROID NODULE), usually resulting from recurrent thyroid HYPERPLASIA and involution over many years to produce the irregular enlargement. Multinodular goiters may be nontoxic or may induce THYROTOXICOSIS.
Identifier: DOID:13197
Synonyms: Nodular Goiters; nodular goitre
Parent terms: is a goiter
Child terms with annotated genes: multinodular goiter (3); Pendred syndrome (6)
